microRNA set: EIF4A1P11
Species: Homo sapiens
Database: miEAA, NPInter mature

microRNAs (5):
hsa-miR-374b-3p, hsa-miR-374a-3p, hsa-miR-370-3p, hsa-miR-493-5p, hsa-miR-410-3p
